Gene class: Transcription regulation
Species: Homo sapiens
Database: Human Protein Atlas

Genes (2334):
VEZF1, TRPS1, TDG, DLX5, FOXO1, SOX30, RHOXF1, BCL6, CRTC1, ZNF415, TP53, ZNF775, ZNF668, RAX, NIPBL, ZBTB26, ZNF704, FOXD4, MAP3K9, ZNF543, UNCX, DAXX, SIM1, CCNT1, HOXD13,
CREM, ZNF383, RB1CC1, NCOA1, KCTD19, ZNF90, ZNF620, SIRT1, PAWR, PBX4, ZNF768, NFATC3, ARID4A, ZFP69B, ARHGAP35, JAZF1, KLF14, VGLL2, STAT5B, ZNF821, MZF1, TBL1X, MTA1, TXNIP, TEFM,
NFAT5, ZNF230, CREB1, ZNF699, TBXT, SCMH1, ZNF273, ZNF319, HNRNPDL, TBX19, PBX2, NKX2-2, ZNF492, SCAF8, LHX2, ZNF600, YBX1, ZNF823, DEDD2, ZNF512, LMO3, WDR43, HOXD12, ARNT, TCF20,
SNF8, ZNF91, SOX11, ERN1, EEF1A1, UTP4, SUPT5H, KLF11, IRF6, NR1H2, CDK7, ZSCAN31, MYC, TCEAL2, CREB3L4, ZZEF1, FOSL2, ZBTB18, PRDM11, MED31, COPRS, PPP1R13L, ZNF350, DDX11, HDAC1,
ZNF562, ZNF816, ZNF837, MAMSTR, ZCCHC12, USP16, CDK2AP1, MRGBP, FEZF2, SP9, TCF19, HOXB8, AFF4, HOXC5, MED17, NME2, AC145212.1, ZBTB44, ZEB2, VGLL3, KMT5B, MDFIC, ZFP1, NR6A1, ZNF556,
ZNF540, RFX7, OVOL3, ZBTB7A, ZNF264, SCML4, ZNF432, KDM3B, SOX21, TFAP2C, ZNF181, TP53BP1, TFE3, ZNF217, PERM1, SAP30BP, SUV39H2, WT1, SAP25, ZNF79, LPIN2, RNF4, RAD21, ZNF215, MECP2,
TBL1XR1, NRBF2, SALL3, FIGLA, IL16, HDGF, DHX9, HNRNPD, ZNF569, ZNF672, CCNL2, RUNX1T1, MED29, ZNF280C, KDM7A, SAFB, GTF2F1, E2F3, MED8, CSRP3, BRDT, SNAI2, DYRK1A, GLIS3, ZNF738,
IRF8, ZNF705G, ELF2, SALL1, ZNF771, ZNF578, CNOT6L, IKZF2, HNF1B, FOXE3, ZNF546, PKNOX1, ZNF227, ZNF66, ATF4, ZNF713, SMARCD2, ENY2, ZNF223, MRTFA, EIF2AK2, CNOT11, GTF2IRD1, MYCBP, TFB2M,
TBPL1, GTF2H1, ZNF300, CHD1, ZNF677, MLXIPL, NCOA3, PRDM1, EBF3, MAGEA1, MAPK13, IGHMBP2, ELK3, ZNF486, CCNH, ZNF700, TCEA1, KMT2B, ESX1, ZIC3, ZFP41, ATXN3L, ONECUT2, SPTY2D1, NFE2L2,
TAF1B, TLE3, ZBTB17, LMX1B, ZNF460, LRPPRC, PRDM6, NFX1, ZSCAN23, ZNF652, ZNF573, SPATA24, MESP2, NR2F6, NEUROD4, ZFAT, ZNF236, TRIM27, GFI1, ZNF875, NOTCH1, TXK, ZNF34, ZNF205, CPNE1,
ESR1, ZSCAN5C, ZNF888, ATP1B4, ZNF787, MIER1, ZNF134, WWC1, KLF6, SCML1, LHX1, ZIM2, SP110, CCND3, ZNF343, ZNF239, SOX3, ZEB1, ZNF558, DLX3, ARID4B, ZNF737, HOXD4, RIOX2, UCHL5,
NR0B1, ZNF746, ZNF33A, FOXI3, NDN, ZNF135, CHD5, PLAG1, TADA3, ZBTB22, HIF3A, HES7, BIRC5, ZNF664, ZFX, ELK4, RBBP7, ZNF627, ARID5B, ZNF160, CARF, HSFX1, ZNF729, NAB1, TFAM,
SCYL1, CBX8, NR5A1, ZNF221, HOXC10, ZBED6, PCGF1, MIXL1, CBFA2T3, KLF5, GPS2, WAC, HSF1, BARX1, GRHL1, ZNF324, ZNF496, GPBP1L1, HNRNPU, BMI1, HSF2, MYCN, TAF2, ZFP3, TAF10,
NR1D2, MTRES1, BZW1, ALX4, ZNF33B, EGR1, SSX5, ZNF491, NANOG, TRIP6, ZNF572, POU2AF3, C1D, UTP15, PHF21A, ZNF736, OLIG2, ZNF75A, ZNF512B, SOX9, HOXD1, BTF3, SEC14L2, KDM4D, ZNF212,
CNOT6, NLK, ZFP57, ZBTB8B, ZNF726, DMTF1, NEUROG1, GZF1, ZNF333, HOXC6, MED28, BTBD18, GMEB1, GRHL3, NHLH1, TP63, LIN54, BRD8, ELK1, ZNF735, ZNF785, ZNF722, ZNF705A, SIRT7, SERTAD3,
TAF5, KHSRP, ZNF398, BMAL2, BARHL2, CCDC85B, DYNLL1, PRDM14, ZNF28, TSHZ3, ZNF438, BRD7, PARP15, TAF9B, SFR1, EHF, NAB2, DDX17, CSNK2A1, TAF7, MYPOP, VOPP1, TRIM33, ZNF827, FHL2,
HOXC9, ZSCAN2, PPARD, PTOV1, SRA1, ZHX1, GRHL2, HEATR1, THAP7, ADIRF, ZBTB49, NFIX, MIDEAS, UTF1, AFF3, ZNF324B, PROX1, STRA8, ASCL3, NPAS1, MED6, ZNF674, UXT, FOXF2, UIMC1,
ZNF541, HIC1, TASOR, C1QBP, TBX15, BRWD1, ZNF723, SMAD2, MEF2A, RING1, EED, NFYA, SMAD7, SETSIP, MCIDAS, REL, LCOR, CREB5, NOBOX, SPIC, PAXBP1, KLF13, MED26, ZNF585B, SREBF2,
DPF2, SOX5, ZNF426, NR4A1, ZNF679, MITF, ETV4, MED12, TGIF2LX, ZMIZ1, ZNF425, SMARCC2, TCF3, TMF1, ZBTB46, HAND2, ZNF461, SSX7, GTF2I, RBAK, ZNF107, ZNF20, KDM3A, ZNF367, NSD2,
ZNF337, SND1, GTF2H2, ASCC1, ZNF688, ILF3, PKN1, ELOB, ZNF586, ZNF169, ABRA, DLX2, TCF7L2, ASCL4, ZNF132, ZNF334, INO80D, PATZ1, ZNF701, MED14, ZNF835, ZNF439, SAMD4B, ZNF18, GBX1,
IFI16, PITHD1, ZNF302, ZNF625, FERD3L, SSRP1, ZNF740, ZNF683, CHD7, CHD9, HSFX3, ZNF749, ZNF70, OVOL1, EYA3, SPI1, HES3, ZNF609, HOXC11, MBD2, ZNF844, HOXA13, ZNF730, BRF2, GLIS1,
WDR75, ZNF595, PITX3, ZNF345, TGS1, ZNF114, SMYD1, DRGX, HMGN5, PWP1, ONECUT1, GTF2A2, EID1, PCGF5, BARX2, ZNF93, ALX1, ZNF155, TFDP1, FHL3, ID3, ZBTB40, LHX5, APBB1, ZNF256,
MNDA, CSRNP1, CREBL2, OLIG3, ZNF575, ZSCAN5A, OTP, ZNF277, CHEK2, BIRC2, ZNF608, NRIP1, QRICH1, MED22, HDAC2, SCRT2, ZNF396, MBD1, SMARCC1, MED25, MED13, TLX2, CXXC1, ING2, POU2F1,
MNT, MED18, ZNF275, HINFP, ZNF497, ERCC2, HMGB2, IRAK1BP1, NR2C1, NOC2L, ZNF577, DMRT3, WWTR1, ZNF552, YY2, PNRC1, FOXH1, POU5F1, MAML3, SPINDOC, NFKBIZ, SBNO2, ZNF597, ZKSCAN8, ZNF30,
ZFPM2, OLIG1, MED9, ZNF563, ZNF561, SEBOX, FEV, ZNF251, CHD4, NCOA5, ZNF235, ZNF667, NELFB, ZNF407, CRTC3, YEATS4, BACH2, HOXD10, TP73, ZNF263, RERE, BCORL1, ZNF14, CTNND2, ZNF101,
PBX3, TARDBP, PDPK1, PHF12, ZGPAT, ZNF341, RBL1, ZZZ3, YLPM1, ZNF530, TCEAL5, ETS2, FOXJ3, MSL3, ZNF579, ACTR8, ZNF445, ZNF865, ZNF658, ZSCAN12, ZNF77, ZNF138, TAF12, BCOR, MYBL2,
GTF2IRD2B, HOXD3, ZNF488, RRN3, MTERF2, HMGA1, ACTR6, ZC3H4, ZNF606, ZNF483, LITAF, TAF1A, PAX7, RBM14, BRD2, TFDP2, CIC, E2F7, FOXN2, ZNF493, NRL, ZFP92, KDM2B, ZFP90, HOXA9,
ZNF862, DPPA4, ZNF628, SETD1B, ZIK1, TFCP2, ZFHX2, PER1, ARID5A, PKN2, ZNF202, STAT3, MAPK14, HABP4, ZNF142, ZSCAN29, HNRNPUL1, ZNF593, MCTS1, TAF1L, ARRB1, FOXD3, NKRF, CHD8, SOX10,
MYRF, ZNF394, ZNF85, BAZ2B, EID3, BPTF, DUXA, FOXD2, IFI27, ATOH7, BNC2, SLTM, ZSCAN25, IRF9, ZNF57, LEO1, BCAS3, KDM2A, TAF8, ZNF845, NANOGP8, INSM1, DNAJC2, CIDEA, ZNF703,
CAMTA2, ZNF442, NFKB1, SOX8, CDCA7, JUNB, ZNF410, RXRG, KLF12, ACAD8, ZFP30, ZFP64, DR1, ZBTB39, MBD3L3, NR1I2, E2F6, HOXA10, ARGLU1, WASL, ZKSCAN7, KHDRBS2, RCOR1, LOXL2, SUPT16H,
TAF4, CEBPZ, PPARG, ZNF287, BATF2, DENND4A, ZNF280A, ITGB1BP1, ZNF665, ZNF444, NOTCH2, APEX1, ZNF420, MACC1, ZNF211, ZNF177, HIF1AN, TFPT, PAX3, NFYB, HMGB3, POU4F1, ZNF641, ENSG00000289491, ZNF626,
RFX5, NKAP, TPRX2, MIER2, HIVEP2, ZNF174, ZNF605, HDAC4, SSX2B, ETV6, RARG, SOHLH1, PHF6, TRIP4, FOXN1, HOXB4, TFAP2B, KANK1, GCM1, TBX5, ILF2, HOXA2, ZNF599, ZNF23, TOX4,
HESX1, DNTTIP1, AEBP1, ZNF792, HMG20B, KLF17, ZNF671, PDX1, ZNF629, NFE2L3, CITED4, PHF2, ZNF581, ACTL6A, TBX21, SETDB1, ZBTB1, NFIL3, ZBTB38, POU2F3, KAT2B, ZNF621, MED12L, FGFR1, ICE2,
SMAD9, RFX3, HES2, SCML2, ZNF585A, HOXB1, ZFP62, ZNF580, FOXB1, SMAD5, AHDC1, ZNF516, ZFP69, PIAS3, HOXA11, DHX36, FOXI1, ZBED4, ZBTB12, ECD, HSFY2, CREB3, MYOG, HBP1, ZNF22,
HOXD9, ZHX2, MYF5, KDM4C, JMJD6, SAP130, FSTL3, ZSCAN26, FOXC1, ZNF574, ZNF16, SOX6, MED23, NR0B2, MAP2K6, FOXD1, ZNF549, ZNF317, PAX1, ICE1, HLF, ZNF576, DPRX, NR5A2, TRAF7,
HTATSF1, RBPJ, ZNF397, PAGR1, HOXB13, MYB, IRF2BP2, BUD23, TADA2B, GATA5, NCOR1, ZNF669, WWC3, TERF2IP, ITGB3BP, NR1H3, BHLHA15, LPIN1, MED13L, AKIRIN2, HOMEZ, TNIP2, IRX3, NFE2L1, ONECUT3,
CBX7, BNC1, GTF2H2C, TBX3, ZNF468, BRD4, POU2AF2, TEAD3, ZNF189, RORB, MED15, ATOH1, ZNF517, EEF1D, ZNF765, ATOH8, IKZF1, GLI1, EMSY, CSRNP3, ZNF560, ZNF254, ZNF705B, SSBP3, ZBTB47,
ZMYM5, MLLT3, SMARCA4, MAGEL2, YAP1, ZNF716, EGR2, ZIC1, KLF8, HOPX, NFIA, VPS72, ZNF710, SF1, GTF2H5, DBP, CTBP2, ZNF283, ZNF133, ZNF268, ZNF214, SSX1, SNAI3, SREBF1, ARID3A,
ERBB2, BCL3, ZNF587, SMARCB1, ZNF385A, ZNF687, CC2D1B, NEUROG2, TCEAL4, CNOT9, ARID1A, ACTR5, SAP30L, CLOCK, CBFA2T2, PIH1D1, ARHGAP22, MED20, CRTC2, COMMD2, FRYL, CBX6, MSX1, HNF4G, NFIB,
SP1, MNX1, MAPK11, TAF4B, CCDC59, PUF60, PLAGL1, PRDM5, HIVEP1, EBF1, HDAC11, CDKN2A, FOXD4L4, TCP10L, DMRT1, HOXB2, HOXA4, YY1AP1, CEBPB, ERCC3, HMBOX1, CTR9, TCEA3, JUND, MSX2,
MED11, NFILZ, AKAP8, SSX2, ASF1A, DACH2, TCF12, HOXB9, MBTD1, ZNF567, ZNF566, ALKBH4, RCOR2, GLI2, MECOM, HEYL, ZNF777, ALKBH1, SNAPC4, HIPK1, KDM4A, POU5F2, CBX4, ZNF121, GLIS2,
FOXG1, CREB3L2, ZNF624, ESRRG, CDC5L, ZNF680, STAT4, RBPMS, ZNF536, PNRC2, LHX8, TRRAP, ESR2, ID1, HES1, PBX1, IER5, DMBX1, SOHLH2, CCAR2, ZBTB16, SAP18, KDM5C, ZBTB41, ZNF594,
ZNF75D, E2F2, ZNF335, L3MBTL4, MTF1, KDM5A, ZC3H12A, ABT1, ZFP42, AKAP8L, HMGA2, ZNF501, TCF7L1, MAPK1, RNF14, ZNF696, PCGF2, MXD1, PPARGC1A, MYT1, ZNF697, ZNF32, HOXC13, NEUROG3, ASXL1,
ZNF613, ZNF404, BDP1, ETV3L, BTK, ZNF519, MEF2B, PAX4, CDX4, MED30, LHX3, MAD2L2, KMT2C, ZSCAN22, ERF, FOXR1, ZNF782, LYL1, ERBB4, GSX2, CASZ1, SHOX, ZNF772, ZXDA, ZNF195,
RIOX1, ZFP37, PGR, PPRC1, LHX6, KMT5C, EGR4, PADI4, SLC30A9, TRERF1, NPAS2, HOXB6, KDM1A, IKBKG, BAZ2A, FOXD4L5, ZFHX4, USP21, AKNA, SOX1, ZNF836, TTF2, SPDEF, ZNF136, CREBBP,
PHF1, ZHX3, MYSM1, NACA, ZNF436, HAND1, MSC, ATXN3, ZNF596, BSX, CHD6, ASXL3, FLI1, CTNND1, MED16, ZNF100, TCEAL7, ZNF529, RORC, CHCHD3, DDX3X, EPC2, THAP1, ZNF414, ZNF366,
TFB1M, KDM5D, PAX5, FUBP1, NKX2-1, PAX8, ZNF417, RNF2, ELL2, SOX7, ZSCAN20, ID4, ARGFX, PRKN, EWSR1, RSF1, SUPT3H, ZBTB37, GCM2, SATB1, MYNN, CAMTA1, ZNF592, ZBTB32, TENM1,
RORA, GATA6, ISX, BHLHE23, CNOT10, ZNF35, DMRTC2, ZFY, ZBTB48, SRF, HDAC5, COMMD8, SALL2, LTF, KLF1, RELB, SNAPC5, SFMBT1, RARB, KLF10, RCOR3, NR2F1, NPAS4, RSC1A1, LPXN,
MED7, ZNF429, ZNF2, ZNF7, MAML1, IRF2, ZNF282, CCAR1, TCF7, NEUROD6, ZNF200, ZNF727, PER2, MBD3L1, RTF1, ZNF443, EDRF1, GTF2E1, HOXC12, SPZ1, FOXF1, PMF1, RUVBL1, ZNF69, FLYWCH1,
NKX6-3, SP3, NCOR2, ST18, CREBRF, CENPU, MBD3L4, TBX10, HES4, FHIT, SOX18, TP53INP1, ASF1B, ZNF232, RBBP4, PRDM2, MEF2D, IFT57, MAP3K7, STAT2, FASLG, NRIP2, FOXB2, RELA, TWIST2,
TGIF2, WDR82, ZNF766, ZNF564, TRIM22, THRA, ASH1L, ETV3, CRY1, BRF1, SUPT4H1, ZNF226, RBM39, SIN3A, RBBP5, RFX6, JARID2, ZNF92, PAX9, NFE2, THRB, SIX5, ERN2, ZNF431, ZNF611,
EP300, ZNF682, SMCR8, NKX2-3, CITED2, MEAF6, SNAPC3, TFDP3, L3MBTL1, BRPF1, ZNF165, ATN1, TAF6, ZNF654, SETD1A, WDR5, ZNF326, SRY, MPHOSPH8, NCOA7, KLF4, HDAC9, ZNF532, OSR1, MAPK12,
ZBTB42, NR1H4, XRCC6, DPPA2, GABPA, PML, ERFL, ZNF705D, DCANP1, ZBTB7B, SARNP, POU3F3, ZSCAN5B, VSX2, FEZF1, ZNF554, ZNF503, ZNF555, ASCL1, CDK8, SMAD4, NEUROD1, ZNF441, CBX2, ZNF253,
PPARGC1B, ZNF180, ZKSCAN4, ZNF506, TBX18, ZNF285, NFYC, TP53INP2, MAGEA2B, CREBZF, ZBTB6, BCL11A, TCERG1, URI1, DAPK3, ZNF860, HDAC8, GLI3, ZNF518B, AUTS2, RPRD1B, LRRFIP1, MN1, SNAPC2, KDM1B,
TTF1, CNOT7, IRF7, PIAS2, ZNF846, CTCFL, FIZ1, SMAD3, RUNX1, ZNF358, GTF2F2, ZKSCAN2, CNOT2, ZNF528, HELZ2, SOX14, KLF15, ZXDB, BACH1, ZNF454, ZNF84, ZNF718, ACSS2, SP5, LBX2,
ZNF568, NONO, ZNF74, ESRRA, HEXIM1, ZNF619, ATXN1L, FOXC2, SUPT7L, DMRT2, SAFB2, DPF1, SUZ12, ZNF610, NKAPL, ZNF296, PURA, TXLNG, ZNF316, MYBL1, POU6F2, ZSCAN9, ZNF548, ZNF154, KAT2A,
NKX3-2, TGIF1, DDX1, MED10, TAL2, ZFP28, MIER3, ZNF391, NUPR2, NR4A2, NHLH2, HMX3, ATMIN, ZNF646, PRDM16, SETD7, FOXJ1, PURB, HES6, SUV39H1, KAT5, THRSP, CGGBP1, CAVIN1, HHEX,
HLX, TCF4, ING3, TRIB3, ZNF449, DDIT3, HIPK3, ZNF793, NR2E3, ZNF616, ZMYND8, ZNF286A, WTIP, LBX1, ZBTB10, DACH1, RBL2, THOC1, EGR3, ATF6B, ZNF117, FUBP3, KAT6A, SFPQ, FOXN3,
CCNK, JMJD1C, EYA2, GFI1B, PBRM1, ZNF559, CNOT1, NELFCD, ZNF99, FOXO3B, ZXDC, PTF1A, KMT2E, PRDM8, TBX1, VRTN, MED1, RXRB, GTF2H3, TET1, ZNF25, PRMT7, MED21, SCRT1, HEY2,
HIPK2, INO80C, ZNF570, NCOA6, ZNF763, ZFP14, ZNF320, NR4A3, ZNF219, GMEB2, SMAD1, ZNF37A, HMG20A, BHLHE40, TAF1D, TCF21, INO80B, ADNP2, HDAC3, ATXN7L3, TBPL2, MED27, SNAPC1, ZNF329, ASH2L,
FUNDC2, ZNF639, FOXK1, HINT1, PCGF3, ZNF521, ZNF44, ZNF98, ZNF750, MNAT1, RB1, TIMELESS, PHF11, COMMD5, ZNF813, ELOC, ZNF292, MAF1, ZNF148, ZNF26, IRF5, CNBP, UHRF1, TXN, CTNNB1,
ZNF571, GTF2H4, ZNF213, RPAP2, E2F4, TSHZ2, BATF3, ZNF510, NACC2, ZNF764, CEBPD, COMMD3, EBF4, IRF3, ZNF229, TEAD2, LHX4, NCOA2, PRDM15, FOXD4L6, PREB, SPEN, GATAD2B, TSC22D1, NPAS3,
RCBTB1, MEF2C, SKOR1, ZNF446, ZNF770, TAF7L, ZNF514, SP7, SIM2, CARM1, ASXL2, MED19, TFCP2L1, L3MBTL3, SKOR2, MAK, CIDEC, FLII, DPY30, CUX2, IRF2BP1, PPHLN1, VAX1, ZNF790, FOXS1,
NPAT, SOX2, HOXA3, ZNF354B, ZNF408, SP4, ZNF789, ZNF707, CHD2, GPATCH3, HIC2, ZNF655, SALL4, NRF1, RFX4, TFAP2E, ZNF276, MYT1L, PCBD1, TBX22, HIP1, PHF19, AGO2, ATXN1, NFATC4,
ZNF451, ZMYM2, TCFL5, RRP8, ZNF331, PRKCB, ZBTB4, HOXD11, TCF25, BEND6, PRDM10, SKIC8, TLE6, SOX4, DDX54, TCF15, NSD1, ING5, TGIF2LY, PRDM13, SSX3, PRMT5, TOX2, VGLL1, ZNF354A,
DMAP1, ZNF257, IRF4, ZNF311, CCND1, RARA, PHF8, ATF7, CHURC1, ZNF841, TFAP4, CDX1, LBH, ENO1, ZNF791, ZNF525, ZNF774, LMCD1, GATA4, MLLT10, UBTF, ZNF490, POU4F3, NKX2-6, ZBTB35,
ZNF362, ZNF584, PIAS4, RXRA, ZNF280D, FOXO3, PITX1, FOXP3, ZNF513, INO80E, ZNF623, TFEC, PRR13, ZNF615, ETV7, HOXB7, FOXD4L1, COMMD7, MAFA, ZSCAN30, ZNF45, EDF1, POU2F2, ZNF416, ZNF208,
CHMP1A, ZNF778, IKZF5, KDM4E, FOXP1, TAL1, SIX3, E2F1, PCGF6, ZNF76, BATF, SCAI, KANK2, SMAD6, HOXC8, ZNF649, HOXA6, LMO4, PWWP2A, AHR, ZNF878, MXD3, DMRTC1, KAT7, MLXIP,
CIITA, TCEA2, ZNF676, ZNF879, BBX, CRY2, ZNF773, BCLAF1, PSPC1, MBD3, HDAC6, TAF6L, LMX1A, USP22, CNOT8, MEOX1, ZNF618, SPIB, ZNF347, CALCOCO1, KLF3, PROX2, ZBTB21, LYAR, NSD3,
ETS1, PRAME, SCAF4, BRMS1, ZNF467, TBL1Y, ZNF419, EZH2, THAP5, ZNF829, MAF, MAZ, BMAL1, SIX4, FOXJ2, TBX6, MAFK, ZNF280B, STAT5A, ZNF502, ZNF260, ARID3C, ZNF80, BARHL1, PHF20,
ATF7IP, ZNF140, FOXM1, GTF2IRD2, ESRRB, NOTO, SP2, NEXMIF, ZKSCAN3, CDC73, NFATC1, ELF3, DMRTB1, ZNF583, CIRSR, ZBTB33, EBF2, POU3F2, AEBP2, SAP30, LRIF1, POU4F2, OVOL2, JUN, RBM15B,
FOXE1, TBR1, NR1I3, ZNF607, TCEAL8, ZNF143, ZNF547, GABPB2, TRIM28, TADA1, ELL3, VDR, MYOD1, ZNF711, TAF1, JADE1, ADNP, INSM2, SSX4B, STAT6, FOXK2, USF1, XRCC5, PTPRN, PAX2,
HSFX2, NR2E1, BAZ1B, ZNF430, NFRKB, NUPR1, ZNF784, HOXA7, ZNF267, GPBP1, ZNF511, ARID1B, ZBTB43, ARID3B, GBX2, ZNF761, PRKAA2, ZFP2, GTF2E2, MGA, TCEAL1, MRTFB, TFAP2A, MAFF, KMT5A,
ZNF48, PRKAA1, PHF5A, RFX1, ATF1, ZNF653, SETD5, TCEAL3, ZNF660, GTF2A1, TEAD4, HOXC4, ZNF354C, SGF29, ELF4, SS18L1, ZNF83, COMMD1, PA2G4, RLF, ZNF721, BHLHE41, NAT14, YAF2, SUB1,
AR, ZNF224, ARX, ERCC6, RYBP, SIN3B, FOXR2, LARP7, UBP1, TOX3, HOXD8, GATAD2A, ZNF71, PHOX2B, STOX1, RIPPLY3, ANP32A, XBP1, ELF1, TOX, FOXN4, ATXN7, ZMYND15, ALX3, LIMD1,
ZNF12, EPC1, TCEAL9, IRF1, MED4, KCNIP3, ESF1, FOXO6, IKZF4, PHOX2A, HEY1, ZBTB8A, SCX, CHTOP, DDX5, MEN1, CIPC, BRD3, TBX4, TRNP1, TAF5L, ZNF197, HIRA, ZNF112, CCNL1,
RLIM, ZNF891, ZNF780A, PWWP2B, ZKSCAN5, SUDS3, CHD3, CCNT2, KDM8, CDK9, TSHZ1, ERG, ZNF630, ZNF675, MMS19, LEF1, SLIRP, DNMT1, CEBPG, NOL11, HSFY1, PQBP1, NACC1, SSX4, TLE4,
RFX8, ZNF678, ZNF692, SAMD11, ZMIZ2, ZMYND11, ZNF41, HR, GTF2A1L, PRDM9, ATF2, MAFG, ZNF480, ZNF222, ZNF780B, ZNF281, TFAP2D, TLE5, PLAGL2, CCNC, EOMES, GATA3, KMT2A, ZNF709, SP8,
RUNX3, ISL1, ZNF485, DUX4, ZNF248, MORF4L2, ZNF732, AIRE, KLF16, NR1D1, IWS1, CSRNP2, ZNF157, CEBPA, ZNF318, HIVEP3, SRFBP1, ZFP82, MAFB, ZNF234, GTF3A, GSX1, ELF5, RBPJL, AJUBA,
L3MBTL2, TLE1, EID2, ZBTB24, ZBTB2, DCAF1, FOXL2, ZNF423, ZBTB9, UBE2L3, ZNF670, EFCAB6, NR2F2, IKZF3, ZNF717, FSBP, ZNF469, MTERF3, ZC3H8, SRCAP, EYA1, ZNF322, ZIC2, SERTAD1, KAT6B,
RRP1B, NFKB2, ZIM3, KLHL31, TAF13, NKX3-1, ZNF19, RAX2, NAA15, BHLHA9, ZNF8, YBX3, RFC1, ZBTB14, E4F1, DNAJC17, USF2, BAZ1A, MXD4, ZNF544, PIAS1, ZNF3, PPARA, KLF9, MLX,
CC2D1A, DEAF1, HMX1, POU5F1B, ZNF526, BHLHE22, SOX15, BRCA1, ZGLP1, REST, RFXANK, PPP1R8, ZNF470, RREB1, FOXA3, ZNF557, NKX6-1, MAGEA2, ZNF418, ELOA, ASCC2, ARNT2, PRMT6, KAT8, SFSWAP,
ZNF883, ZSCAN21, GSDMD, MAMLD1, TSPYL2, ZNF786, TLE2, COMMD6, EAF2, PARP14, MSGN1, ZNF304, ZBTB25, BAHD1, CEBPE, PAGE4, MED24, ZBTB45, HDAC7, MAX, KHDRBS3, ZNF81, RALY, PHF10, FOXP2,
ZBTB20, VPS36, TCEAL6, ZNF382, COMMD9, ZNF800, HACE1, SOX17, THAP11, PIR, TENM2, BEND3, MLLT1, EZH1, JPH2, SP100, HSPA8, GATA1, FOXQ1, POU3F1, TEF, ATF3, PARP1, BTG2, PAXIP1,
POU1F1, ZNF24, SOX13, ZNF614, EPAS1, FOXA2, MCRS1, STAT1, SIX1, CTBP1, ZNF384, XRN2, HSF5, FOXI2, HMX2, KLF2, E2F8, RBM23, SNW1, ZSCAN16, RFX2, ZSCAN10, VAX2, HOXB5, ZNF266,
ZNF141, AMBRA1, RUVBL2, CIART, CSNK2A2, NOTCH4, ZNF783, HELT, ZNF518A, BANP, SETD2, RUNX2, ETV1, EAF1, NEUROD2, RPS3, EID2B, ATF5, SMARCD3, POU2AF1, VPS25, DPF3, GATA2, TWIST1, ZNF689,
DEPDC1, SRRT, GTF2B, RTRAF, PAF1, FAM170A, ZFPM1, CREB3L3, ZNF10, ZNF225, ZNF708, PTPN14, PNN, SOX12, ZBTB3, TAF1C, TCF24, FOXL1, TSC22D4, HSF4, BRD9, NOTCH3, TEX13A, TAF9, TAF11,
ZSCAN1, MEIOSIN, XPC, NR2C2, ZNF284, ELL, HELLS, NFIC, BEND5, ARID2, RNF10, TBX20, ZNF534, CDCA7L, KMT2D, HES5, PER3, BUD31, ZNF274, ZNF662, CITED1, ZNF182, ZNF395, ZNF850, ATAD2,
ZNF233, ZSCAN18, MYBBP1A, VSX1, TFEB, NELFE, ZNF507, HSFX4, ATF7IP2, ZNF799, MESP1, KHDRBS1, ZNF681, LCORL, RIPPLY1, FOXO4, COMMD10, SP6, DEDD, PHB2, ZNF776, GABPB1, ZNF440, CREB3L1, FOXA1,
PRDM4, SIRT2, PSIP1, DMRTC1B, MXI1, ATF6, ZNF551, ZNF462, JDP2, ZNF582, ZNF648, COMMD4, THRAP3, ZNF805, HIF1A, DRAP1, WWC2, AGO1, ACTRT1, MEOX2, SLC2A4RG, TEAD1, ZNF17, NR3C2, ZNF124,
HEXIM2, ZKSCAN1, SMARCA2, MEIS2, PRDM12, KCTD1, ID2, MORF4L1, CPHXL, TAF3, ZNF724, CNOT3, TRIM24, MYOCD, BCL9L, E2F5, ZNF524, HNF4A, SS18, ATRX, KDM4B, FOXP4, ZNF250, ELOA2, MAML2,
DMRTA1, ZNF644, ZBTB5, ZBTB11, CAVIN4, VIPAS39, ZNF43, SATB2, ZNF184, RASL11A, ZSCAN32, CTCF, SARS1, NCOA4, ZNF638, ZNF684, FAM120B, ZNF527, TBP, KDM5B, ZNF175, MTERF1, ZNF479, DLX1, ZSCAN4,
ZNF565, HOXA5, ZBED2, TBX2, BCL11B, KLF7, CBX3, SERTAD2, VGLL4, HOXB3, SMARCA1, ZNF484, CUX1, NFATC2, CDX2, NELFA, SMYD2, DNTTIP2, BRMS1L, ZNF471, CDYL, ZFHX3, MOV10, ZNF433, GON4L,
CRX, NR3C1, ACTL6B, HNRNPK, EYA4, ZBED1, ZNF500, PAX6, YY1
